enlarged lymphatic vessel
Mus musculus (genes given as human orthologs), Harmonizome dataset MPO Gene-Phenotype Associations

increased size of the network of vessels which carries lymph around the body (Mammalian Phenotype Ontology, MP_0010200)

Link: http://www.informatics.jax.org/searches/Phat.cgi?id=MP:0010200
Set type: phenotype
Association: gene-phenotype associations from phenotyping studies of knockout mice
Measurement: association by various assays depending on phenotype

Genes (15):
- SYK (spleen associated tyrosine kinase)
- PTPN14 (protein tyrosine phosphatase non-receptor type 14)
- HEG1 (heart development protein with EGF like domains 1)
- FOXC2 (forkhead box C2)
- PTGER4 (prostaglandin E receptor 4)
- UBE3B (ubiquitin protein ligase E3B)
- TBX1 (T-box transcription factor 1)
- LPAR4 (lysophosphatidic acid receptor 4)
- TIE1 (tyrosine kinase with immunoglobulin like and EGF like domains 1)
- TMEM204 (transmembrane protein 204)
- ELK3 (ETS transcription factor ELK3)
- ANTXR2 (ANTXR cell adhesion molecule 2)
- LYVE1 (lymphatic vessel endothelial hyaluronan receptor 1)
- PDPN (podoplanin)
- KDR (kinase insert domain receptor)
